positive regulation of hematopoietic stem cell differentiation
Homo sapiens, Gene Ontology annotations

Any process that activates or increases the frequency, rate or extent of hematopoietic stem cell differentiation.

Identifier: GO:1902038
Synonyms: positive regulation of haematopoietic stem cell differentiation; positive regulation of haemopoietic stem cell differentiation; positive regulation of hemopoietic stem cell differentiation; up regulation of haematopoietic stem cell differentiation; up regulation of haemopoietic stem cell differentiation; up regulation of hematopoietic stem cell differentiation
Parent terms: is a positive regulation of hematopoietic progenitor cell differentiation; is a regulation of hematopoietic stem cell differentiation; is a positive regulation of stem cell differentiation
Regulates: positively regulates hematopoietic stem cell differentiation
Aspect: biological process
Evidence codes: IEA electronic annotation; ISS sequence or structural similarity

Genes annotated directly (1):
- FOXC1 (forkhead box C1): involved in, ISS; IEA
